SK-N-FI
Homo sapiens, Enrichr library DepMap CRISPR GeneDependency CellLines 2023

Set type: genes whose CRISPR knockout reduces the fitness of a cancer cell line
Resource: https://depmap.org/

Genes (280):
ACTR3C, ADAT3, ADRM1, AIFM1, AKIRIN1, AMY2A, ANAPC13, ASCC3, ASH2L, ASPM, ATAD5, ATP5MK, ATP5PO, ATXN10, BARD1, BHLHE23, BRK1, BRPF1, BTAF1, CAB39, CAND1, CBLL1, CCL4, CDC42SE1, CDK6,
CDS2, CEACAM6, CENPF, CENPX, CEP55, CEP85, CHD8, CHTF8, CKS2, CNOT9, COP1, CPD, CRYGD, CSH2, CTAGE9, CTDNEP1, CTXN1, CXXC1, DCTN1, DDA1, DDX1, DEFB135, DYNC1LI2, EAF1, EEF1A1,
EEFSEC, EHMT2, EIF3K, EIF3L, ELAVL1, EMC4, EP300, EXOC2, EXOC7, EXOC8, EXTL3, FAAP20, FANCM, FCGR1A, FERMT2, FKBP1A, FURIN, GATA3, GOLGA6D, GOLGA8M, GOLGA8R, GON4L, GPATCH1, GTSE1, H2AC7,
H2BC18, HAPSTR1, HEATR3, HNRNPR, IGF1R, INTS4, IRS2, ISL1, KIF14, KIFC1, KRT8, KRT86, KRTAP10-1, KRTAP21-1, KRTAP4-3, KRTAP9-8, LACTB, LAGE3, LCE1F, LCE2C, LDB1, LENG1, LENG8, LGALS9B, LIN9,
LLPH, LPAR1, LRRC37A3, LUC7L2, MAEA, MAP1LC3B, MARCHF5, MARCHF9, MATR3, MEAF6, MED10, MED19, MED25, MED7, METTL1, METTL2A, MKRN1, MRPL14, MRPL54, MT1G, MT2A, MYCN, MZT2A, MZT2B, NDE1,
NFRKB, NIPBL, NR2C2AP, NUDT10, NUDT11, NUTM2A, OR10A4, OR10H5, OR10K1, OR1E2, OR2B3, OR2G6, OR4C6, OR4K1, OR4K13, OR4N2, OR4N5, OR51M1, OR52E4, OR52W1, OR5H15, OR5K3, OR6C6, OR7E24, OR7G2,
OR8H3, OST4, OTUD5, PALB2, PCNT, PDCD5, PDCD6IP, PDCL, PHF12, PIK3CA, PNISR, POGZ, POLR3D, PPIAL4G, PRAMEF18, PRDM10, PRPF39, PSMG1, PTK2, RABIF, RABL2A, RASA4, RBM10, RBM12, RBM33,
RCOR1, REV3L, RGP1, RGPD4, RICTOR, RNASEK, RNF168, RNF40, RPL13A, RPL15, RPL21, RPL23A, RPL35A, RPL36A, RPL41, RPL6, RPL7L1, RPP25L, RPRD1B, RPRD2, RPS10, RPS2, RPSA, RRAGA, RRN3,
RSPH3, RTTN, SAFB, SCAF8, SCNM1, SEMA6B, SEPHS2, SEPTIN14, SEPTIN2, SETDB1, SGO2, SHOC2, SINHCAF, SIVA1, SLC16A1, SLC39A10, SLC4A7, SMAD4, SMAGP, SMARCA4, SMG1, SMIM3, SNRNP48, SNRPD3, SOX9,
SPAG5, SPRR1B, SRRM2, SSBP3, STT3A, SUPT20H, SUZ12, SWI5, TADA1, TADA2B, TADA3, TAF13, TAF3, TAF4, TAF5L, TAF6L, TEDC1, TEDC2, TFPT, TMSB10, TPRKB, TRIM43, TRIP12, TSC22D2, TUBD1,
TUBE1, UBC, UBE2H, UBE2S, UBR5, UNC50, UQCR11, UQCRQ, USE1, USP17L13, VCPIP1, VMA21, VPS29, VPS52, VPS53, VPS54, WDR26, WDR36, WDR48, WDR70, WDR73, YEATS2, ZBTB7A, ZC3H13, ZEB2,
ZFC3H1, ZMYND8, ZNF217, ZNF593, ZNG1A
